Organism: Mus musculus
Source: Mouse Genome Informatics, Mammalian Phenotype annotations of single-gene genotypes

Genes whose perturbation gives this phenotype (38):
- Atmin (ATM interactor): Atmin<gpg6>/Atmin<gpg6> PMID:19235720; Atmin<gpg6>/Atmin<gpg6> PMID:25294941
- b2b1163Clo: b2b1163Clo/b2b1163Clo
- b2b1298Clo: b2b1298Clo/b2b1298Clo
- b2b2025Clo: b2b2025Clo/b2b2025Clo
- b2b2101Clo: b2b2101Clo/b2b2101Clo
- b2b2966Clo: b2b2966Clo/b2b2966Clo
- b2b386.2Clo: b2b386.2Clo/b2b386.2Clo
- b2b972Clo: b2b972Clo/b2b972Clo
- b2b977Clo: b2b977Clo/b2b977Clo
- Bmpr2 (bone morphogenetic protein receptor type 2): Bmpr2<tm1Kml>/Bmpr2<tm1Kml> PMID:12441304
- Ccdc39 (coiled-coil domain containing 39): Ccdc39<b2b2025.1Clo>/Ccdc39<b2b2025.1Clo>
- Cited2 (Cbp/p300-interacting transactivator, with Glu/Asp-rich carboxy-terminal domain, 2): Cited2<tm1Bha>/Cited2<tm1Bha> PMID:15475956
- Crkl (Crk like proto-oncogene, adaptor protein): Crkl<tm1Imo>/Crkl<tm1Imo> PMID:11242111
- Cyp2c23 (cytochrome P450, family 2, subfamily c, polypeptide 23): b2b386Clo/b2b386Clo
- Dnah11 (dynein, axonemal, heavy chain 11): Dnah11<avc4>/Dnah11<avc4> PMID:20511334
- Dnah5 (dynein, axonemal, heavy chain 5): Dnah5<hlb612>/Dnah5<hlb612> PMID:18037990
- Drc1 (dynein regulatory complex subunit 1): Drc1<b2b1654Clo>/Drc1<b2b1654Clo>
- Dynll1 (dynein light chain LC8-type 1): Dynll1<Gt(EUCE0287d04)Hmgu>/Dynll1<Gt(EUCE0287d04)Hmgu> PMID:25294941
- Ece1 (endothelin converting enzyme 1): Ece1<tm1Reh>/Ece1<tm1Reh> PMID:9449665
- Flna (filamin, alpha): Flna<tm1.2Caw>/Y PMID:17172441
- Foxc1 (forkhead box C1): Foxc1<tm1Blh>/Foxc1<tm1Blh> PMID:10479458
- Gata3 (GATA binding protein 3): Gata3<tm1Gsv>/Gata3<tm1Gsv> PMID:18955134
- Kif7 (kinesin family member 7): Kif7<b2b2254Clo>/Kif7<b2b2254Clo>
- Lama5 (laminin, alpha 5): Lama5<b2b2966.1Clo>/Lama5<b2b2966.1Clo>
- Ltbp1 (latent transforming growth factor beta binding protein 1): Ltbp1<tm1Veto>/Ltbp1<tm1Veto> PMID:17804598; Ltbp1<tm2Veto>/Ltbp1<tm2Veto> PMID:17804598; Ltbp1<b2b1000Clo>/Ltbp1<b2b1000Clo>
- Matr3 (matrin 3): Matr3<Gt(RRR075)Byg>/Matr3<+> PMID:25574029
- Mecom (MDS1 and EVI1 complex locus): Mecom<tm2.2Aspe>/Mecom<tm2.2Aspe> PMID:24586749
- Mrtfb (myocardin related transcription factor B): Mrtfb<Gt(RRJ478)Byg>/Mrtfb<Gt(RRJ478)Byg> PMID:15951419
- Ndst1 (N-deacetylase/N-sulfotransferase (heparan glucosaminyl) 1): Ndst1<b2b2230Clo>/Ndst1<b2b2230Clo>
- Nprl3 (nitrogen permease regulator-like 3): Nprl3<tm1.1Drhi>/Nprl3<tm1.1Drhi> PMID:22538705
- Pax9 (paired box 9): Pax9<tm1Rbal>/Pax9<tm1Rbal> PMID:34615475
- Ripply3 (ripply transcriptional repressor 3): Ripply3<tm1Sjt>/Ripply3<tm1Sjt> PMID:21177346
- Sema3c (sema domain, immunoglobulin domain (Ig), short basic domain, secreted, (semaphorin) 3C): Sema3c<tm1.1Jra>/Sema3c<tm1.1Jra> PMID:11688556; Sema3c<L605P>/Sema3c<L605P> PMID:15548583; Sema3c<L605P>/Sema3c<+> PMID:15548583
- Tbx1 (T-box 1): Tbx1<tm1Dsr>/Tbx1<+> PMID:15469978; Tbx1<tm1Bem>/Tbx1<+> PMID:11239417; Tbx1<tm1(Fgf8)Vite>/Tbx1<+> PMID:16696966
- Tfap2a (transcription factor AP-2, alpha): Tfap2a<tm1Will>/Tfap2a<tm1Will> PMID:11744375
- Tgfb2 (transforming growth factor, beta 2): Tgfb2<tm1Doe>/Tgfb2<tm1Doe> PMID:11390347
- Tmem67 (transmembrane protein 67): Tmem67<b2b1163.1Clo>/Tmem67<b2b1163.1Clo>
- Zic3 (zinc finger protein of the cerebellum 3): Zic3<tm1Bca>/Zic3<tm1Bca> PMID:11959836; Zic3<tm1Bca>/Y PMID:11959836; Zic3<tm1Bca>/Zic3<+> PMID:11959836

Further genes annotated to more specific terms (14):
Chd7 Brd2 Del(16Dgcr2-Hira)1Rak Ermp1 Foxc2 Hoxa1 b2b1249Clo Gbx2 Vegfa Kat6a Ssr2 Eya1 Smg9 Tab1

Phenotype: interrupted aortic arch
complete discontinuation between the ascending and descending aorta; includes Type A, interruption distal to the subclavian artery that is ipsilateral to the second carotid artery, and Type B, interruption between second carotid artery and ipsilateral subclavian artery
Identifier: MP:0004157
Synonyms: IAA
Parent terms: is a abnormal aortic arch morphology; is a interrupted aorta
Child terms with annotated genes: interrupted aortic arch, type b (18); interrupted aortic arch, type c (1)
